Organism: Mus musculus
Source: Alliance of Genome Resources curated wild-type expression
Aspect: anatomical structure

Genes expressed here (29):
- Alk (anaplastic lymphoma kinase): (TS19, RNA in situ) PMID:16458083; (TS19, immunohistochemistry) PMID:16458083
- Ccnd1 (cyclin D1): (TS19, RNA in situ) PMID:7624053
- Ccnd2 (cyclin D2): (TS19, RNA in situ) PMID:7624053
- Cntn2 (contactin 2): (TS19, immunohistochemistry) PMID:11329126
- Cux2 (cut-like homeobox 2): (TS19, RNA in situ) PMID:12971989
- Fyn (Fyn proto-oncogene, Src family tyrosine kinase): (TS19, knock-in reporter) PMID:8058305
- Gad1 (glutamate decarboxylase 1): (TS18, immunohistochemistry) PMID:23044470
- Gad2 (glutamic acid decarboxylase 2): (TS18, immunohistochemistry) PMID:23044470
- L1cam (L1 cell adhesion molecule): (TS19, immunohistochemistry) PMID:11329126
- Map3k12 (mitogen-activated protein kinase kinase kinase 12): (TS18, immunohistochemistry) PMID:15749080
- Mapk8ip3 (mitogen-activated protein kinase 8 interacting protein 3): (TS18, immunohistochemistry) PMID:11274738
- Mllt11 (myeloid/lymphoid or mixed-lineage leukemia; translocated to, 11): (TS19, immunohistochemistry) PMID:24839873; (TS19, RNA in situ) PMID:24839873
- Ncam1 (neural cell adhesion molecule 1): (TS19, immunohistochemistry) PMID:8722511
- Ncam2 (neural cell adhesion molecule 2): (TS19, immunohistochemistry) PMID:25875008
- Nedd4 (neural precursor cell expressed, developmentally down-regulated 4): (TS19, knock-in reporter) PMID:19345204
- Nefm (neurofilament, medium polypeptide): (TS19, immunohistochemistry) PMID:16510500
- Nrcam (neuronal cell adhesion molecule): (TS19, immunohistochemistry) PMID:11329126
- P2rx3 (purinergic receptor P2X, ligand-gated ion channel, 3): (TS19, immunohistochemistry) PMID:12351197
- Ppm1l (protein phosphatase 1 (formerly 2C)-like): (TS19, knock-in reporter) PMID:27680501
- Rcor2 (REST corepressor 2): (TS19, RNA in situ) PMID:10734093
- Robo1 (roundabout guidance receptor 1): (TS18, RNA in situ) PMID:9608531
- Sema3a (sema domain, immunoglobulin domain (Ig), short basic domain, secreted, (semaphorin) 3A): (TS19, RNA in situ) PMID:8812066
- Sema5a (sema domain, seven thrombospondin repeats (type 1 and type 1-like), transmembrane domain (TM) and short cytoplasmic domain, (semaphorin) 5A): (TS19, RNA in situ) PMID:8812066
- Sema5b (sema domain, seven thrombospondin repeats (type 1 and type 1-like), transmembrane domain (TM) and short cytoplasmic domain, (semaphorin) 5B): (TS19, RNA in situ) PMID:8812066
- Sin3a (SIN3 transcription regulator family member A): (TS19, RNA in situ) PMID:10734093
- Slc17a5 (solute carrier family 17 (anion/sugar transporter), member 5): (TS19, immunohistochemistry) PMID:16023578
- Slc32a1 (solute carrier family 32 (GABA vesicular transporter), member 1): (TS18, immunohistochemistry) PMID:23044470
- Smad2 (SMAD family member 2): (TS19, RNA in situ) PMID:9566949
- Tubb3 (tubulin, beta 3 class III): (TS19, immunohistochemistry) PMID:24839873

Structure: neural tube marginal layer
Identifier: EMAPA:17151
Parent terms: part of neural tube lateral wall
